# muscle cell apoptotic process

Organism: Sus scrofa
Source: Gene Ontology annotations
Aspect: biological process
Evidence codes: IEA electronic annotation

A form of programmed cell death induced by external or internal signals that trigger the activity of proteolytic caspases, whose actions dismantle a muscle cell and result in its death. A muscle cell is a mature contractile cell, commonly known as a myocyte, that forms one of three kinds of muscle.

Genes annotated directly (1):
- DMPK (DM1 protein kinase): involved in, IEA

Further genes annotated to more specific terms (1):
CTF1

Identifier: GO:0010657
Parent terms: is a apoptotic process
Child terms with annotated genes: striated muscle cell apoptotic process (1)
